Organism: Canis lupus familiaris
Source: Gene Ontology annotations
Aspect: biological process
Evidence codes: IBA biological aspect of ancestor; IEA electronic annotation

Genes annotated directly (4):
- EIF4A3 (eukaryotic translation initiation factor 4A3): involved in, IEA
- PDGFRA (platelet derived growth factor receptor alpha): involved in, IBA; IEA
- TGFBR2 (transforming growth factor beta receptor 2): involved in, IEA
- TWIST1 (twist family bHLH transcription factor 1): involved in, IEA

Further genes annotated to more specific terms (4):
- HOXA1 (homeobox A1)
- LHX1 (LIM homeobox 1)
- MTHFD1L (methylenetetrahydrofolate dehydrogenase (NADP+ dependent) 1 like)
- NIPBL (NIPBL cohesin loading factor)

GO term: embryonic cranial skeleton morphogenesis
The process in which the anatomical structures of the cranial skeleton are generated and organized during the embryonic phase.
Identifier: GO:0048701
Synonyms: embryonic cranium morphogenesis
Parent terms: is a embryonic skeletal system morphogenesis; part of cranial skeletal system development
Child terms with annotated genes: embryonic neurocranium morphogenesis (2); embryonic viscerocranium morphogenesis (3)
